PFOCR Pathway Figure Associations 2023
Organism: Homo sapiens
Source: Harmonizome

## PMC2854204__F1
TOR-dependent control of autophagy: biting the hand that feeds (Pathway Figure Optical Character Recognition, )
Genes: BNIP3, RHEB, TSC1, TSC2

## PMC2984446__F10
PI 3 Kinase Related Kinases-Independent Proteolysis of BRCA1 Regulates Rad51 Recruitment during Genotoxic Stress in Human Cells (Pathway Figure Optical Character Recognition, )
Genes: BARD1, BRCA1, RAD51

## PMC2483757__F1
Kinetic model of the EpoR/GATA-1 network implicated in erythrocyte progenitor commitment (Pathway Figure Optical Character Recognition, )
Genes: EPO, EPOR, JAK2

## PMC314152__F7
LMP1-induced canonical and noncanonical NFKB activation (Pathway Figure Optical Character Recognition, )
Genes: CXCR4, IRAK1, REL, RELB, TRAF2

## PMC2238720__F2
Monarch-1/PYPAF7 and other CATERPILLER (CLR, NOD, NLR) proteins with negative regulatory functions (Pathway Figure Optical Character Recognition, )
Genes: IRAK1, IRAK4, MYD88, RELA, RELB, TRAF6

## PMC1297571__F6
Simplified diagram of the proposed signalling events leading to Cyp7b gene transcription in synovial fibroblasts (Pathway Figure Optical Character Recognition, )
Genes: FADD, TNF, TRADD, TRAF2

## PMC2778684__F1
Canonical and non-canonical Wnt signaling pathways (Pathway Figure Optical Character Recognition, )
Genes: APC, DAAM1, LRP5, ROCK2, WNT3A, WNT5A

## PMC2949723__F3
Eicosanoid signaling pathway from Ingenuity Pathway Analysis software (Pathway Figure Optical Character Recognition, )
Genes: ALOX15, ALOX5, ALOX5AP

## PMC2812788__F1
HDL, ABCA1 and ABCG1 transporters in cholesterol efflux and immune responses (Pathway Figure Optical Character Recognition, )
Genes: ABCA1, ABCG1, CD14, LCAT, MYD88, TLR4

## PMC2956119__F3
The many roles of FAS receptor signaling in the immune system. (Pathway Figure Optical Character Recognition, )
Genes: APAF1, BID, CASP9, FADD, FAS

## PMC2673908__F2
Unifying model of Wnt signaling with regard to cardiomyogenesis (Pathway Figure Optical Character Recognition, )
Genes: GSK3B, LRP5, LRP6, WNT1

## PMC2879143__F4
Signaling cluster and integrin signaling (Pathway Figure Optical Character Recognition, )
Genes: EGFR, NUCLEOLIN, REN, SKI, TNF

## PMC2853417__F7
Differentially expressed genes in the estrogen receptor signaling pathway (Pathway Figure Optical Character Recognition, )
Genes: CARM1, DDX5, HDAC3, IGFBP1, PELP1, TBP

## PMC1993906__F16
Adenylyl cyclases are targets of multiple regulatory signaling pathways and respond differently, depending on which group they belong to (Pathway Figure Optical Character Recognition, )
Genes: CDC42, PLCB1, PLCB2, PLCB3, PLCB4, SRC

## PMC3058380__F5
Focal adhesions in osteoneogenesis (Pathway Figure Optical Character Recognition, )
Genes: ARAF, FYN, GRB2, MOS

## PMC1172066__F8
Model depicting how inner ear polarity is generated in response to extracellular signals (Pathway Figure Optical Character Recognition, )
Genes: GBX2, PAX2, SHH

## PMC2853973__F1
Kaposi's sarcoma-associated herpesvirus and innate immunity (Pathway Figure Optical Character Recognition, )
Genes: CXCL10, IRF3, IRF7, TBK1, TLR4

## PMC2042025__F3
Notch pathway is a frequent target of insertion (Pathway Figure Optical Character Recognition, )
Genes: NOTCH1, NOTCH2, NUMB, PSEN1

## PMC3170087__F4
dsRNA sensors and plasmacytoid dendritic cells in host defense and autoimmunity (Pathway Figure Optical Character Recognition, )
Genes: FADD, IRF3, TRAF3

## PMC2552992__F9
Egr-1 Regulates Autophagy in Cigarette Smoke-Induced Chronic Obstructive Pulmonary Disease (Pathway Figure Optical Character Recognition, )
Genes: ATG3, ATG7, E2F4, EGR1, HDAC2

## PMC2695927__F4
Bactericidal/permeability-increasing protein (BPI) in infection and inflammatory disease (Pathway Figure Optical Character Recognition, )
Genes: BPI, CD14, LBP, OMP

## PMC3104724__F2
This figure outlines the role of KLF10 protein as a target and as a regulator of the TGFBeta-Smad 2,3 signaling pathway (Pathway Figure Optical Character Recognition, )
Genes: KLF10, SMAD2, SMAD3, SMAD4, SMAD7

## PMC2915669__F6
Model showing the interorganellar flow of acetyl units in C (Pathway Figure Optical Character Recognition, )
Genes: ACO1, CIT, PDC, TES

## PMC3144426__F1
Endoplasmic reticulum (ER) stress and unfolded protein response (UPR) (Pathway Figure Optical Character Recognition, )
Genes: ATF4, ATF6, XBP1

## PMC134648__F8
Role of Axin2 in Wnt signal transduction (Pathway Figure Optical Character Recognition, )
Genes: APC, AXIN2, GSK3B, TEF

## PMC1852964__F2
Tyrosine phosphorylation of Beta-catenin, which transiently inactivates the E-cadherin-mediated cell adhesion system and may stimulate the APC-Beta-catenin-Tcf (Wingless-Wnt signaling) pathway, in streak lesions at the invading front of a colorectal cancer (Pathway Figure Optical Character Recognition, )
Genes: APC, CDH1, ERBB2

## PMC2825293__F2
Nutrient sensing machinery in K- and L-cells (Pathway Figure Optical Character Recognition, )
Genes: CAT, GIP, GPR119, TAS1R2

## PMC3023199__F3
PPARG ligand treatments increase expression of mitochondria-associated metabolic pathways in adipose tissue (Pathway Figure Optical Character Recognition, )
Genes: ALDH2, BCAT2, EHHADH, PCCA, TRO

## PMC1851974__F2
Regulation of cyclin D1 degradation (Pathway Figure Optical Character Recognition, )
Genes: CDK4, CDK6, DYRK1B, FBXW8, GSK3B, TF

## PMC3204345__F1
Multiple Smad phosphoisoforms exist (Pathway Figure Optical Character Recognition, )
Genes: CDK4, SMAD2, SMAD3

